cytosolic [4Fe-4S] assembly targeting complex
Gallus gallus, Gene Ontology annotations

A protein complex capable of condensing two 2Fe-2S clusters into one 4Fe-4S center in the cytoplasm and nucleus. In humans it consists of MMS19, CIAO1, CIAO2A/CIAO2B, CIAO3. MMS19, CIAO1 and CIAO2A/CIAO2B form a tight 'core' complex, whereas CIAO3 is an 'external' component of this complex.

Identifier: GO:0097361
Synonyms: CIA targeting complex
Parent terms: is a intracellular protein-containing complex; is a iron-sulfur cluster assembly complex
Aspect: cellular component
Evidence codes: IBA biological aspect of ancestor; IEA electronic annotation

Genes annotated directly (6):
- MMS19 (MMS19 homolog, cytosolic iron-sulfur assembly component): part of, IBA; IEA
- CIAO2B (cytosolic iron-sulfur assembly component 2B): part of, IBA; IEA
- CIAPIN1 (cytokine induced apoptosis inhibitor 1): part of, IEA
- NDOR1 (NADPH dependent diflavin oxidoreductase 1): part of, IEA
- NARFL (nuclear prelamin A recognition factor like): part of, IBA; IEA
- CIAO1 (cytosolic iron-sulfur assembly component 1): part of, IEA; IBA
